microRNA set: cellular amino acid metabolic process
Species: Homo sapiens
Database: miEAA, miRPathDB GO Biological process mature

microRNAs (5):
hsa-miR-193b-3p, hsa-miR-324-5p, hsa-miR-92a-3p, hsa-miR-331-3p, hsa-miR-668-3p
